cytoplasm
Homo sapiens, miEAA, miRPathDB GO Cellular component mature

microRNAs (119):
- hsa-miR-99b-3p
- hsa-miR-20b-5p
- hsa-miR-30d-5p
- hsa-miR-615-3p
- hsa-miR-6838-5p
- hsa-miR-1-3p
- hsa-miR-519c-3p
- hsa-miR-331-3p
- hsa-miR-205-5p
- hsa-miR-342-3p
- hsa-let-7b-5p
- hsa-miR-4697-3p
- hsa-miR-30a-5p
- hsa-miR-222-3p
- hsa-miR-29a-3p
- hsa-miR-452-5p
- hsa-miR-30c-5p
- hsa-miR-877-3p
- hsa-miR-324-3p
- hsa-miR-20a-5p
- hsa-miR-192-5p
- hsa-miR-26a-5p
- hsa-miR-27b-3p
- hsa-miR-107
- hsa-miR-130b-3p
- hsa-miR-429
- hsa-miR-424-5p
- hsa-miR-744-5p
- hsa-miR-132-3p
- hsa-miR-4468
- hsa-miR-1229-3p
- hsa-miR-497-5p
- hsa-miR-1301-3p
- hsa-miR-146a-5p
- hsa-miR-215-5p
- hsa-miR-15a-5p
- hsa-miR-3611
- hsa-miR-124-3p
- hsa-miR-103a-3p
- hsa-let-7a-5p
- hsa-miR-651-3p
- hsa-miR-4676-3p
- hsa-miR-301a-3p
- hsa-miR-4682
- hsa-miR-18a-3p
- hsa-miR-519d-3p
- hsa-miR-30b-5p
- hsa-miR-17-3p
- hsa-miR-892c-3p
- hsa-miR-93-5p
- hsa-miR-17-5p
- hsa-miR-125a-5p
- hsa-miR-99a-5p
- hsa-miR-145-5p
- hsa-miR-1263
- hsa-miR-221-3p
- hsa-miR-423-3p
- hsa-miR-214-3p
- hsa-miR-200b-3p
- hsa-miR-106b-5p
- hsa-miR-203a-3p
- hsa-miR-15b-5p
- hsa-miR-125b-5p
- hsa-miR-652-3p
- hsa-miR-23a-3p
- hsa-miR-197-3p
- hsa-miR-100-5p
- hsa-miR-1226-3p
- hsa-miR-34a-5p
- hsa-let-7c-5p
- hsa-miR-193b-3p
- hsa-miR-92a-1-5p
- hsa-miR-218-5p
- hsa-miR-19b-3p
- hsa-miR-183-5p
- hsa-miR-582-5p
- hsa-miR-19a-3p
- hsa-miR-10b-5p
- hsa-miR-155-5p
- hsa-miR-935
- hsa-miR-152-3p
- hsa-miR-133a-3p
- hsa-miR-423-5p
- hsa-miR-186-5p
- hsa-miR-96-5p
- hsa-miR-877-5p
- hsa-miR-200c-3p
- hsa-miR-301b-3p
- hsa-miR-148a-3p
- hsa-miR-10a-5p
- hsa-miR-30e-5p
- hsa-miR-519a-3p
- hsa-miR-23b-3p
- hsa-miR-1184
- hsa-miR-24-3p
- hsa-miR-27a-3p
- hsa-miR-130a-3p
- hsa-miR-30e-3p
- hsa-miR-378a-3p
- hsa-miR-7-2-3p
- hsa-miR-324-5p
- hsa-miR-92a-3p
- hsa-miR-1296-5p
- hsa-miR-503-5p
- hsa-miR-484
- hsa-miR-3200-3p
- hsa-miR-101-3p
- hsa-miR-149-5p
- hsa-miR-21-5p
- hsa-miR-9-5p
- hsa-miR-519b-3p
- hsa-miR-3646
- hsa-miR-30a-3p
- hsa-miR-195-5p
- hsa-miR-6741-5p
- hsa-miR-128-3p
- hsa-miR-106a-5p
- hsa-miR-6796-5p
- hsa-miR-185-5p
